# sc (scute)

Organism: Drosophila melanogaster
Source: TransmiR v3, ChIP-seq

Level 1: binding at a predicted promoter (26):
dme-mir-2b-2, dme-mir-281-2, dme-mir-304, dme-mir-263a, dme-mir-281-1, dme-mir-4956, dme-mir-2a-1, dme-mir-34, dme-mir-2a-2, dme-mir-2493, dme-mir-4972, dme-mir-4944, dme-mir-277, dme-mir-4977, dme-mir-12, dme-mir-4962, dme-mir-11, dme-mir-2282, dme-mir-4946, dme-mir-4943, dme-mir-1005, dme-mir-4910, dme-mir-2495, dme-mir-375, dme-mir-998,
dme-mir-283
